Organism: Homo sapiens
Source: Harmonizome dataset HMDB Metabolites of Enzymes
Set type: metabolite
Association: protein-metabolite associations by manual literature curation
Measurement: association by literature curation

Genes (34):
APOA1, APOA4, APOA5, APOB, APOC3, APOE, CD36, CEL, CES1, CETP, CPT1A, CPT1B, CPT2, DGAT1, DGAT2, LIPA, LIPC, LIPE, LIPF, LIPG, LPL, MGLL, MOGAT1, MOGAT2, MOGAT3,
MTTP, P4HB, PLB1, PNLIP, PNLIPRP1, PNLIPRP2, PNPLA3, PNPLA4, SLC27A1

Gene list: TG(20:2n6/20:5(5Z,8Z,11Z,14Z,17Z)/18:3(9Z,12Z,15Z))
Link: http://www.hmdb.ca/metabolites/HMDB53608
